Organism: Homo sapiens
Source: miEAA, NPInter mature

microRNAs (25):
- hsa-miR-200b-3p
- hsa-miR-23b-3p
- hsa-miR-186-3p
- hsa-miR-3681-3p
- hsa-miR-487a-3p
- hsa-miR-200c-3p
- hsa-miR-663b
- hsa-miR-3175
- hsa-miR-144-3p
- hsa-miR-216a-3p
- hsa-miR-1207-3p
- hsa-miR-154-3p
- hsa-miR-4273
- hsa-miR-27b-3p
- hsa-miR-128-3p
- hsa-miR-548b-3p
- hsa-miR-27a-3p
- hsa-miR-373-3p
- hsa-miR-340-3p
- hsa-miR-510-5p
- hsa-miR-485-3p
- hsa-miR-429
- hsa-miR-4286
- hsa-miR-616-3p
- hsa-miR-421

microRNA set: GNS
